Organism: Candida albicans SC5314
Source: Gene Ontology annotations
Aspect: molecular function
Evidence codes: IEA electronic annotation

Genes annotated directly (1):
- POL5 (DNA-directed DNA polymerase): enables, IEA

Further genes annotated to more specific terms (15):
- TAF12L
- TAF145 (Taf145p)
- NCB2
- CAALFM_C110120CA
- SUA71
- CAALFM_C406090CA (uncharacterized protein)
- YBP1 (Ybp1p)
- SFL1 (Sfl1p)
- TAF12
- SUA72 (Sua72p)
- CAALFM_CR01420WA
- TOA2
- RRN11 (Rrn11p)
- TFG1
- SLA1 (cytoskeletal protein-binding protein)

GO term: transcription factor binding
Binding to a transcription factor, a protein required to initiate or regulate transcription.
Identifier: GO:0008134
Synonyms: TF binding
Parent terms: is a protein binding
Child terms with annotated genes: transcription coregulator binding (1); general transcription initiation factor binding (12); DNA-binding transcription factor binding (2)
